Organism: Mus musculus
Source: Gene Ontology annotations
Aspect: biological process
Evidence codes: IMP mutant phenotype

Genes annotated directly (1):
- Prickle1 (prickle planar cell polarity protein 1): involved in, IMP PMID:33144400

GO term: polarized secretion of basement membrane proteins in epithelium
The basement membrane constituent secretion in which there is a restriction or targeting of basement membrane proteins for controlled release on the basal side of polarized epithelium.
Identifier: GO:0061865
Parent terms: is a basement membrane constituent secretion
